# single-stranded DNA 5'-3' DNA exonuclease activity

Organism: Drosophila melanogaster
Source: Gene Ontology annotations
Aspect: molecular function
Evidence codes: ISS sequence or structural similarity

Catalysis of the sequential cleavage of nucleotides (such as mononucleotides or dinucleotides) from a free 5' terminus of a single-stranded DNA molecule.

Genes annotated directly (1):
- tos (tosca): enables, ISS

Identifier: GO:0045145
Parent terms: is a single-stranded DNA exodeoxyribonuclease activity; is a 5'-3' DNA exonuclease activity
